hypochromic microcytic anemia
Xenopus laevis, Alliance of Genome Resources disease annotations

A microcytic anemia characterized by paler than normal blood cells.

Identifier: DOID:0050642
Parent terms: is a microcytic anemia; is a hypochromic anemia
Child terms with annotated genes: sideroblastic anemia 1 (2); iron deficiency anemia (8)
Evidence codes: IEA electronic annotation

Associated genes (2):
- tnf.L (tumor necrosis factor L homeolog): implicated via orthology, IEA based on TNF (Hsa)
- tnf.S (tumor necrosis factor S homeolog): implicated via orthology, IEA based on TNF (Hsa)

Further genes annotated to more specific terms (8):
- gpx1.S (glutathione peroxidase 1 S homeolog)
- itga2.L (integrin subunit alpha 2 L homeolog)
- gpx1.L (glutathione peroxidase 1 L homeolog)
- tf.S (transferrin S homeolog)
- alas2.L (5'-aminolevulinate synthase 2 L homeolog)
- alas2.S (5'-aminolevulinate synthase 2 S homeolog)
- tf.L (transferrin L homeolog)
- gsr.L (glutathione reductase L homeolog)
